Np1, Blood
Homo sapiens, singleCellBase

Papers: Somatic mutations and cell identity linked by Genotyping of Transcriptomes
Tissue: Blood

Markers, PMID 31270458 (1):
TYMS
